Term: ICD10:O72
Species: Homo sapiens
Database: DISEASES (Jensen lab), knowledge channel; confidence from 1 to 5

Genes annotated directly: confidence 5, MedlinePlus (18):
ITGB3, FGB, F13B, VWF, ITGA2B, NBEAL2, F10, F7, SERPINC1, KAT6B, FGG, FGA, F13A1, GP6, STIM1, F11, ADAMTS13, MYH9

Genes annotated directly: confidence 4, UniProtKB-KW (4):
F9 HRG PLG THBD

Genes annotated directly: confidence 5, MedlinePlus | confidence 4, UniProtKB-KW (7):
GP1BB, F2, PROS1, GP9, GP1BA, PROC, F5
